Organism: Homo sapiens
Source: ChEA3 tissue library, all tissues
Content: genes co-expressed with the factor in samples of this tissue

Co-expressed genes (300):
PLEKHM2 KLF16 MAPKAPK2 RAB35 ARHGEF2 ATXN7L3 FBRS REXO1 SRXN1 SRC PPIF LAMP1 CHMP4B TMEM63B USP12 PIM3 CLCN7 CARM1 PPP6R1 DOT1L ATXN2L UPF1 NFKB2 SQSTM1 MYO9B
TFE3 TNIP1 MAFK B4GALT5 SCAF1 IRAK1 ZDHHC5 CEBPB SLC4A2 STRN4 U2AF2 MAN2B1 AKT1S1 SPHK1 ZNF598 TRIP10 IER3 GRINA BAG6 SZRD1 VPS37C KHSRP LONP1 ERF KDM5C
ZC3H12A TICAM1 OGFR ABCC1 SUPT6H NACC1 SMG5 RAPGEF1 SBNO2 SDF4 NELFB GATAD2A MEF2D EHD1 PPP1R12C CTSZ LRRC59 PRRC2A FLII HIRA ELF4 PI4K2A TAOK2 STK40 ZNF777
MGAT1 FURIN AP3D1 RAB3IL1 GRN ZNF787 ZNF865 EIF4G1 WDR81 DCAF15 PTBP1 CHPF2 PFKFB3 XAB2 NUCB1 MOGS EIF3B HDGF TMEM259 TRIM25 ANAPC2 DNM2 RELB ILRUN SART1
PLAUR ELL GTPBP2 EMILIN2 INPPL1 PHRF1 GNA12 NPLOC4 METRNL CD68 HMOX1 PTPN23 EPOP GPR84 MSC EHBP1L1 PTPN1 ARL8A AMPD3 VARS1 CSNK1G2 ICAM1 GANAB AMDHD2 ABCD1
NCOR2 BAX ANKRD52 USF2 SF1 MAP2K3 FBXL19 HNRNPL BCL3 YKT6 NFKBIE DNAJC5 NOP9 CLUH TRIM28 INSIG1 WDR1 TOM1 DHX38 RAB5C HNRNPUL1 FOSL2 CTDNEP1 SEC61A1 TRAF7
SIRPA HMGXB3 MMP19 CREG1 ISY1-RAB43 CCAR2 MED15 MEPCE RANGAP1 IRAK2 PNPLA6 FHOD1 DHX37 PES1 VAC14 CLASRP ARHGEF11 CDC37 SYMPK GRAMD1A CHERP RNPEP GAK CIC PRPF19
APH1A DUSP5 POM121 PRKCSH ATXN1L ELK1 GNB2 RPS6KA4 ATP13A3 UBR4 SLC39A7 ZNF316 ACIN1 DVL1 GAA PDE4A GSK3A INTS1 GNB1 PIEZO1 CH507-9B2.1 CAPNS1 SUPT5H UBE2Z AHRR
SNX9 CENPB TTYH3 NFE2L1 UAP1L1 YBX1 TPCN1 PPP1R9B AP5B1 PDXK PSAP RNF19B MINK1 SENP3 INF2 OSGIN1 LASP1 SETD1A PGD AP5Z1 PLEKHO2 PABPC4 LMNB2 CMTR1 ATF4
PPARD MMP14 ARFGAP1 TKT CTSL CNOT3 SMCR8 MGAT4B SBF1 SLC15A3 TSSK5P STK11 REPIN1 KLHL21 SH3BP5L FAM168B SLC1A5 TPD52L2 PHF19 CXCL3 EIF4H PIM1 SRF BSG CLPTM1
KMT2B TRAF1 TESK1 UBE2M PKM HYOU1 DLST SLC16A3 CCDC9 BRD2 GLYR1 DPP7 TPRA1 TRPM2 TMBIM1 KHNYN USP19 NIBAN2 TGFB1 FLNA TRAPPC10 ACTN4 RPTOR IER5 MOB3C
SLC43A3 CTSD SPSB1 GCN1 CIZ1 TLN1 PLXND1 ESRRA DAZAP1 DAPK3 AGAP3 CAPN15 ZMIZ2 ATF5 NFKB1 LMNA PSMD3 ZNF646 ADORA2A UNC93B1 SF3A2 SEPTIN9 CTSB PPTC7 CTDP1

Transcription factor: MAFG (MAF bZIP transcription factor G)
